Regulator: POLR2K (RNA polymerase II, I and III subunit K)
Organism: Homo sapiens
Source: RegNetwork

Targets (7):
- POLR2K (RNA polymerase II, I and III subunit K)
- POLR2C (RNA polymerase II subunit C)
- SMYD3 (SET and MYND domain containing 3)
- BRCA1 (BRCA1 DNA repair associated)
- POLR2E (RNA polymerase II, I and III subunit E)
- POLR2H (RNA polymerase II, I and III subunit H)
- POLR2D (RNA polymerase II subunit D)
